# hemostasis

Organism: Homo sapiens
Source: Harmonizome dataset GeneRIF Biological Term Annotations
Set type: biological term
Association: gene-biological term associations from literature-supported statements describing functions of genes
Measurement: association by literature curation

The stopping of bleeding (loss of body fluid) or the arrest of the circulation to an organ or part. (Gene Ontology, GO_0007599)

Genes (49):
- CP (ceruloplasmin)
- DCN (decorin)
- IL1RN (interleukin 1 receptor antagonist)
- VWF (von Willebrand factor)
- IL6 (interleukin 6)
- ITGA2B (integrin subunit alpha 2b)
- LEPR (leptin receptor)
- HFE (homeostatic iron regulator)
- F5 (coagulation factor V)
- ITGB3 (integrin subunit beta 3)
- FGB (fibrinogen beta chain)
- IL1B (interleukin 1 beta)
- LRP1 (LDL receptor related protein 1)
- TIMP2 (TIMP metallopeptidase inhibitor 2)
- SLC40A1 (solute carrier family 40 member 1)
- CBLB (Cbl proto-oncogene B)
- TFPI (tissue factor pathway inhibitor)
- TNFRSF11B (TNF receptor superfamily member 11b)
- GP1BA (glycoprotein Ib platelet subunit alpha)
- F12 (coagulation factor XII)
- TNF (tumor necrosis factor)
- P2RX1 (purinergic receptor P2X 1)
- FGA (fibrinogen alpha chain)
- F7 (coagulation factor VII)
- F3 (coagulation factor III, tissue factor)
- SELP (selectin P)
- F8 (coagulation factor VIII)
- F2 (coagulation factor II, thrombin)
- TREML1 (triggering receptor expressed on myeloid cells like 1)
- HPSE (heparanase)
- VTN (vitronectin)
- KLKB1 (kallikrein B1)
- HAMP (hepcidin antimicrobial peptide)
- SRGN (serglycin)
- VWA2 (von Willebrand factor A domain containing 2)
- F11 (coagulation factor XI)
- STXBP5 (syntaxin binding protein 5)
- FN1 (fibronectin 1)
- TIMP1 (TIMP metallopeptidase inhibitor 1)
- GP6 (glycoprotein VI platelet)
- CD40 (CD40 molecule)
- PTPN6 (protein tyrosine phosphatase non-receptor type 6)
- ADAMTS13 (ADAM metallopeptidase with thrombospondin type 1 motif 13)
- F9 (coagulation factor IX)
- LEP (leptin)
- ENPP4 (ectonucleotide pyrophosphatase/phosphodiesterase 4)
- F10 (coagulation factor X)
- SERPINH1 (serpin family H member 1)
- CYBRD1 (cytochrome b reductase 1)
